Gene list: sephs2
Organism: Homo sapiens
Source: Harmonizome dataset GeneRIF Biological Term Annotations
Set type: biological term
Association: gene-biological term associations from literature-supported statements describing functions of genes
Measurement: association by literature curation
selenophosphate synthetase 2. This gene encodes an enzyme that synthesizes selenophosphate from selenide and ATP. Selenophosphate is the selenium donor used to synthesize selenocysteine, which is co-translationally incorporated into selenoproteins at in-frame UGA codons. Genes encoding selenocysteine contain a stem-loop secondary structure in their 3' UTR called a selenocysteine insertion sequence (SECIS) element. The protein encoded by this gene contains a selenocysteine residue in its predicted active site. There is a pseudogene for this gene on chromosome 5. [provided by RefSeq, Aug 2013] (NCBI Entrez Gene Database, 22928)

Genes (3):
GPX2, MIR185, SEPHS2
